# negative regulation of megakaryocyte differentiation (GO:0045653)

Organism: Mus musculus
Source: miEAA, GO Annotations indirect mature

microRNAs (7):
mmu-miR-340-5p, mmu-miR-150-5p, mmu-miR-15a-5p, mmu-miR-760-3p, mmu-miR-344g-3p, mmu-miR-155-5p, mmu-miR-503-5p
